Set: RNF115
Species: Homo sapiens
Database: Harmonizome dataset Pathway Commons Protein-Protein Interactions
Description: ring finger protein 115.  (NCBI Entrez Gene Database, 27246)
Link: http://www.ncbi.nlm.nih.gov/gene/27246
Set type: interacting protein
Association: protein-protein associations from low-throughput or high-throughput protein-protein interaction data
Measurement: association by data aggregation

Genes (31):
AKT1, APP, ATN1, CDK10, CST3, DAZAP2, DOCK4, EGFR, ELAVL1, FOLR3, HRAS, MFAP4, MYC, PFDN5, RAB7A, RAB7B, RAD23A, RPL18A, SFN, TTR, UBC, UBE2D1, UBE2D2, UBE2D3, UBE2D4,
UBE2E1, UBE2E3, UBE2I, UBE2N, UBE2W, ZNRD2
